atrial cardiac muscle tissue morphogenesis (GO:0055009)
Rattus norvegicus, miEAA, GO Annotations indirect mature

microRNAs (1):
rno-miR-208a-3p
